Organism: Mus musculus
Source: Gene Ontology annotations
Aspect: biological process
Evidence codes: IDA direct assay; IEA electronic annotation; IMP mutant phenotype; ISO sequence orthology

Genes annotated directly (6):
- Nr2e1 (nuclear receptor subfamily 2, group E, member 1): acts upstream of or within, IMP PMID:12527005; IMP PMID:14994267; IMP PMID:16000615; IMP PMID:17953618
- Ucn3 (urocortin 3): involved in, IDA PMID:34423776
- Abl2 (ABL proto-oncogene 2, non-receptor tyrosine kinase): acts upstream of or within, IMP PMID:9883720
- Penk (preproenkephalin): acts upstream of or within, IMP PMID:8849726
- Trpc2 (transient receptor potential cation channel, subfamily C, member 2): acts upstream of or within, IMP PMID:24828191
- Tacr1 (tachykinin receptor 1): involved in, ISO; IEA

Further genes annotated to more specific terms (7):
- Avp (arginine vasopressin)
- Kirrel3 (kirre like nephrin family adhesion molecule 3)
- Crhbp (corticotropin releasing hormone binding protein)
- Nlgn4l (neuroligin 4-like)
- Oxt (oxytocin)
- Avpr1a (arginine vasopressin receptor 1A)
- Gcnt4 (glucosaminyl (N-acetyl) transferase 4, core 2 (beta-1,6-N-acetylglucosaminyltransferase))

GO term: aggressive behavior
A behavioral interaction between organisms in which one organism has the intention of inflicting physical damage on another individual.
Identifier: GO:0002118
Synonyms: aggression
Parent terms: is a behavior
Child terms with annotated genes: inter-male aggressive behavior (3); territorial aggressive behavior (2); maternal aggressive behavior (4)
